# VPRBP

Organism: Homo sapiens
Source: Harmonizome dataset Pathway Commons Protein-Protein Interactions
Set type: interacting protein
Association: protein-protein associations from low-throughput or high-throughput protein-protein interaction data
Measurement: association by data aggregation

Vpr (HIV-1) binding protein.  (NCBI Entrez Gene Database, 9730)

Genes (481):
ABCB10, ABCD3, ACBD5, ACIN1, ADSL, AGO1, AGO3, AGPS, AHCYL1, AHCYL2, ALB, ALDH7A1, ALDH9A1, ALYREF, AMBRA1, AMOT, AMOTL1, ANKFY1, ANKHD1, ANKRD13A, ANKRD17, ANP32A, ANP32B, AP3B1, AP3D1,
AP3M1, AP3S1, ARNT, ASNS, ASPRV1, ATAD3A, ATG7, ATM, ATP5F1A, ATR, BASP1, BCLAF1, BRWD1, BTBD1, BTBD2, BTBD9, BYSL, C1orf35, C1QBP, CADM1, CALML3, CALML5, CAND1, CAPZA1, CAPZB,
CBR1, CCDC47, CCNO, CDSN, CEP170, CEP250, CEP78, CHCHD2, CKS1B, CLNS1A, CLPB, CMAS, COMT, COP1, COPA, COPG1, COPS2, COPS3, COPS4, COPS5, COPS6, COPS7A, COPS7B, COPS8, COPS9,
CRBN, CSNK2A1, CSNK2A2, CSNK2B, CUL1, CUL2, CUL3, CUL4A, CUL4B, CUL5, CWC22, CWC27, DAP3, DCAF10, DCAF11, DCAF12, DCAF15, DCAF16, DCAF17, DCAF4, DCAF5, DCAF6, DCAF8, DCUN1D1, DDA1,
DDB1, DDB2, DDX1, DDX20, DDX21, DDX3X, DDX5, DHX15, DHX57, DKC1, DNAJB6, DOCK7, DPY19L1, DPY19L3, DPY30, DSC1, DTL, DYNC1H1, DYNC1I2, DYNC1LI1, DYNLL1, DYRK2, ECHS1, EEF1A2, EIF2B2,
EIF2B4, EIF3A, EIF3CL, EIF3E, EIF3F, EIF3H, EIF3I, EIF3M, EIF4EBP3, ELOB, ELOC, EME1, ENY2, EPB41L1, EPB41L2, EPB41L3, EPS15, ERCC1, ERCC4, ERCC8, ERH, ESD, ETFA, EWSR1, F7,
FABP5, FAF1, FAM151B, FARSB, FBXO11, FBXO17, FBXO22, FBXO44, FBXO7, FBXW9, FEM1B, FKBP4, FLG, FLOT1, FNTA, FTSJ3, GEMIN2, GEMIN4, GEMIN6, GEMIN7, GID8, GMPS, GOLPH3, GPATCH8, GPC4,
GPS1, GTF2I, GTF3C3, H1-2, H1-3, H2AJ, H2BC15, H2BC21, H3C2, H4C6, HADHA, HADHB, HAT1, HBA2, HDAC1, HNRNPA1, HNRNPA2B1, HNRNPAB, HNRNPM, HNRNPU, HP, HSP90AB1, HSPA12A, HSPA1B, HSPA1L,
HSPA5, HSPA6, HSPA7, HSPA8, HSPB1, IDH3A, IGHA1, IGHM, IGKV1-5, IGLC1, IPO7, ITCH, KANK1, KATNA1, KBTBD7, KCTD3, KDM1A, KEAP1, KLHDC2, KLHDC3, KLHL12, KLHL13, KLHL15, KLHL18, KLHL20,
KLHL22, KLHL24, KLHL42, KLHL8, KLHL9, KPNA1, KPNA3, KPNA4, KRT4, LAP3, LARS1, LRR1, LRRC14, LTA4H, LYAR, MAGED1, MAMDC2, MAP1LC3A, MATR3, MCM10, MCM2, MKLN1, MLLT3, MOGS, MRPL12,
MRPL17, MRPS22, MRPS23, MRPS28, MRPS35, MSH2, MTCH2, MUS81, MYH10, MYH11, MYH9, MYL12A, MYO1C, NAF1, NAMPT, NANS, NAP1L1, NAP1L4, NASP, NCAPD3, NCKIPSD, NDUFS8, NEDD4L, NEDD8, NF2,
NPM1, NQO2, NR2C2, NR4A1, NRBF2, NRF1, NSUN2, NUDC, NUMA1, NUP153, NUP50, OBSL1, PA2G4, PABPC1, PAGE1, PGAM5, PGGT1B, PGK1, PHGDH, PIP4K2A, PIP4K2B, PIP4K2C, PLA2G12A, PLK1, PNKP,
PNN, POLDIP2, POLR2C, POLR2H, PPP1CA, PPP1CB, PPP1CC, PPP2R3A, PRKAA1, PRKCI, PRKDC, PRMT5, PRP4K, PRPF19, PRPF8, PSMD7, PSME3, RACK1, RAG1, RAG2, RANBP9, RANGAP1, RBBP7, RBFA, RBX1,
RCN1, RNPS1, RORA, RPL10, RPL10A, RPL11, RPL14, RPL18, RPL18A, RPL22, RPL23, RPL23A, RPL24, RPL27, RPL27A, RPL28, RPL29, RPL30, RPL31, RPL32, RPL36, RPL4, RPL6, RPL7, RPL8,
RPLP0, RPLP2, RPS11, RPS12, RPS13, RPS14, RPS15, RPS15A, RPS16, RPS19, RPS2, RPS20, RPS23, RPS25, RPS27L, RPS3, RPS4X, RPS5, RPS6, RPS8, RPS9, RPSA, RTCB, RTRAF, S100A8,
SAMHD1, SAP18, SART3, SCML1, SCOC, SEPTIN9, SERBP1, SERPINA1, SERPINB4, SERPINB5, SET, SETD1A, SHKBP1, SHMT2, SIRT7, SKIC3, SKIC8, SKP2, SLC25A13, SLC25A4, SLX4, SLX4IP, SMAD6, SMN2, SMURF2,
SNRNP200, SNRNP70, SNRPB, SNRPD1, SOX2, SQSTM1, SRM, SRRM1, SRRM2, STOML2, SUPT4H1, TAF2, TARS1, TCEAL1, TERT, TF, TGM3, THRAP3, TICAM2, TIMM44, TMED1, TMED10, TMED2, TMED7, TMED9,
TMEM11, TMEM160, TMOD1, TNRC6B, TOPBP1, TOPORS, TOR1AIP2, TP53, TRIM11, TRPC4AP, TSLIG3A, TSPYL1, TSR1, TUBA1A, TUBB, TUBB4B, TULP3, U2AF1, UBA52, UBB, UBC, UBE2D2, UBE2O, UBR4, UBR5,
UBXN7, UCHL3, UNG, USP11, USP34, USP7, USP9X, VANGL1, VHL, WARS1, WDR11, WDR26, WDR5, WDR6, WDR77, WDTC1, WWP1, WWP2, XRCC6, YBEY, YBX1, YBX3, YWHAB, YWHAE, YWHAG,
YWHAH, YWHAQ, ZC3H18, ZRANB2, ZYG11B, ZYX

Link: http://www.ncbi.nlm.nih.gov/gene/9730
